Relations of Homo sapiens CENPL in curated interaction databases, through Pathway Commons

CENPL interacts with CENPH (IntAct/BioGRID) [PMID 24981860]; CENPI (BioGRID) [PMID 24981860]; CENPK (BioGRID) [PMID 24981860]; CENPM (BioGRID) [PMID 16622419, 24981860]; CENPN (BioGRID) [PMID 16622419, 24981860]; CENPQ (BioGRID) [PMID 24981860]; CENPU (BioGRID) [PMID 16622419, 24981860]; CILK1 (IntAct/BioGRID) [PMID 26186194, 28514442, 33961781]; EGFR (BioGRID) [PMID 28065597]; ELAVL1 (BioGRID) [PMID 19322201]; FAM9B (IntAct/BioGRID) [PMID 25416956]; GORASP1 (IntAct/BioGRID) [PMID 28514442]; JMJD6 (IntAct/BioGRID) [PMID 23455924]; PRKRA (BioGRID) [PMID 33961781]; PTEN (BioGRID) [PMID 30631154]; RBM42 (BioGRID) [PMID 33961781]; RPL13 (BioGRID) [PMID 33961781]; RPLP0 (BioGRID) [PMID 33961781]; RRP8 (IntAct/BioGRID) [PMID 28514442]; SCN3B (IntAct/BioGRID) [PMID 28514442, 33961781].
CENPL is in a complex with BMI1 (CORUM) [PMID 15009096]; CBX3 (CORUM) [PMID 15009096]; CBX8 (CORUM) [PMID 15009096]; CENPA (CORUM) [PMID 15009096, 27499292]; CENPB (CORUM) [PMID 15009096, 27499292]; CENPC (IntAct/CORUM) [PMID 14681455, 15009096, 16622419, 18007590, 18097444, 27499292 and 1 more]; CENPH (IntAct/CORUM) [PMID 14681455, 15009096, 16622419, 16622420, 18007590, 18097444 and 2 more]; CENPI (IntAct/CORUM) [PMID 14681455, 15009096, 16622420, 18007590, 18097444, 27499292 and 1 more]; CENPK (IntAct/CORUM) [PMID 14681455, 15009096, 16622419, 16622420, 18007590, 18097444 and 1 more]; CENPM (IntAct/CORUM) [PMID 14681455, 15009096, 16622419, 16622420, 18007590, 18097444 and 1 more]; CENPN (IntAct/CORUM) [PMID 14681455, 16622419, 16622420, 18007590, 18097444, 27499292 and 1 more]; CENPO (IntAct/CORUM) [PMID 14681455, 15009096, 16622419, 16622420, 18007590, 18097444 and 1 more]; CENPP (IntAct/CORUM) [PMID 14681455, 16622419, 16622420, 18007590, 18097444, 36085283]; CENPQ (IntAct/CORUM) [PMID 14681455, 16622419, 16622420, 18007590, 18097444, 36085283]; CENPS (IntAct/CORUM) [PMID 14681455, 16622419, 18007590, 18097444, 36085283]; CENPT (IntAct/CORUM) [PMID 14681455, 16622419, 18007590, 18097444, 27499292, 36085283]; CENPU (IntAct/CORUM) [PMID 14681455, 15009096, 16622419, 16622420, 18007590, 18097444 and 1 more]; CENPW (IntAct) [PMID 14681455, 18007590, 18097444, 36085283]; CENPX (IntAct) [PMID 14681455, 18007590, 18097444, 36085283]; COBLL1 (CORUM) [PMID 15009096]; CUL4A (CORUM) [PMID 15009096]; DDB1 (CORUM) [PMID 15009096]; DHX38 (CORUM) [PMID 15009096]; FBL (CORUM) [PMID 15009096]; H2AC1 (CORUM) [PMID 27499292].
CENPL is in a complex with H2BC3 (CORUM) [PMID 27499292]; H4C1 (CORUM) [PMID 27499292]; H4C11 (CORUM) [PMID 27499292]; H4C12 (CORUM) [PMID 27499292]; H4C13 (CORUM) [PMID 27499292]; H4C14 (CORUM) [PMID 27499292]; H4C15 (CORUM) [PMID 27499292]; H4C16 (CORUM) [PMID 27499292]; H4C2 (CORUM) [PMID 27499292]; H4C3 (CORUM) [PMID 27499292]; H4C4 (CORUM) [PMID 27499292]; H4C5 (CORUM) [PMID 27499292]; H4C6 (CORUM) [PMID 27499292]; H4C8 (CORUM) [PMID 27499292]; H4C9 (CORUM) [PMID 27499292]; HJURP (CORUM) [PMID 27499292]; HSPA5 (CORUM) [PMID 15009096]; HSPA8 (CORUM) [PMID 15009096]; ITGB3BP (IntAct/CORUM) [PMID 14681455, 16622419, 16622420, 18007590, 18097444, 36085283]; KIF23 (CORUM) [PMID 15009096]; NUP93 (CORUM) [PMID 15009096]; PLPPR3 (CORUM) [PMID 15009096]; RACGAP1 (CORUM) [PMID 15009096]; RING1 (CORUM) [PMID 15009096]; RNF2 (CORUM) [PMID 15009096].
CENPL is in a complex with RSF1 (CORUM) [PMID 15009096, 27499292]; SHCBP1 (CORUM) [PMID 15009096]; SMARCA5 (CORUM) [PMID 15009096]; SRRT (CORUM) [PMID 15009096]; SSRP1 (CORUM) [PMID 15009096, 27499292]; SUPT16H (CORUM) [PMID 15009096, 27499292]; VIRMA (CORUM) [PMID 15009096]; WDR11 (CORUM) [PMID 15009096]; WTAP (CORUM) [PMID 15009096]; ZC3H13 (CORUM) [PMID 15009096]; ZFP91 (CORUM) [PMID 15009096].